Gene group: Heat shock protein 60 chaperonins (HSP60)
Species: Drosophila melanogaster
Database: FlyBase gene groups
Identifier: FBgg0000503
Parent terms: subgroup of Atp-dependent protein folding chaperones (PFC); subgroup of Heat shock proteins (HSP)
Child terms with annotated genes: Heat shock protein 60 chaperonins - group i (HSP60-I) (4); Chaperonin containing tcp-1 complex (CCT) (8)

Heat shock protein 60 chaperonins - group i (HSP60-I) (4):
Hsp60A, Hsp60D, Hsp60B, Hsp60C

Chaperonin containing tcp-1 complex (CCT) (8):
- CCT1 (Chaperonin containing TCP1 subunit 1)
- CCT2 (Chaperonin containing TCP1 subunit 2)
- CCT3 (Chaperonin containing TCP1 subunit 3)
- CCT4 (Chaperonin containing TCP1 subunit 4)
- CCT5 (Chaperonin containing TCP1 subunit 5)
- CCT6 (Chaperonin containing TCP1 subunit 6)
- CCT7 (Chaperonin containing TCP1 subunit 7)
- CCT8 (Chaperonin containing TCP1 subunit 8)
